Organism: Bos taurus
Source: Gene Ontology annotations
Aspect: molecular function
Evidence codes: IEA electronic annotation

Genes annotated directly (1):
- FTSJ3: enables, IEA

Further genes annotated to more specific terms (4):
BCDIN3D HENMT1 MRM1 MRM2

GO term: RNA 2'-O-methyltransferase activity
Catalysis of the reaction: S-adenosyl-L-methionine + RNA = S-adenosyl-L-homocysteine + RNA containing 2'-O-methylribonucleotide.
Identifier: GO:0062105
Parent terms: is a O-methyltransferase activity; is a RNA methyltransferase activity
Child terms with annotated genes: rRNA (uridine-2'-O-ribose)-methyltransferase activity (2); rRNA (guanosine-2'-O-ribose)-methyltransferase activity (1); small RNA 2'-O-ribose methyltransferase activity (2)
